Organism: Homo sapiens
Source: miEAA, NPInter mature

microRNAs (2):
- hsa-miR-505-3p
- hsa-miR-744-3p

microRNA set: FAM83G
